Heat shock proteins (HSP)
Drosophila melanogaster, FlyBase gene groups

Identifier: FBgg0000501
Parent terms: subgroup of Chaperones and co-chaperones (CHPN)
Child terms with annotated genes: Heat shock protein 10 chaperonins (HSP10) (2); Heat shock protein 70 chaperones (HSP70) (13); Heat shock protein 90 chaperones (HSP90) (3); Small heat shock proteins (S-HSP) (11); Heat shock protein 60 chaperonins (HSP60) (12); Heat shock protein 40/dnaj co-chaperones (HSP40) (42); Heat shock protein 100 chaperones (HSP100) (1); Atypical heat shock protein 70 chaperones (HSP70-A) (2)

Heat shock protein 10 chaperonins (HSP10) (2):
CG9920 CG11267

Heat shock protein 70 chaperones (HSP70) (13):
CG7182 Hsc70-1 Hsc70-2 Hsc70-3 Hsc70-4 Hsc70-5 Hsp68 Hsp70Aa Hsp70Ab Hsp70Ba Hsp70Bb Hsp70Bbb Hsp70Bc

Heat shock protein 90 chaperones (HSP90) (3):
- Hsp83 (Heat shock protein 83)
- Trap1 (Trap1)
- Gp93 (Glycoprotein 93)

Small heat shock proteins (S-HSP) (11):
CG13133 CG14207 CG4461 CG7409 Hsp22 Hsp23 Hsp26 Hsp27 Hsp67Ba Hsp67Bc l(2)efl

Heat shock protein 60 chaperonins (HSP60) (12):
Hsp60A Hsp60C CCT4 CCT5 CCT1 CCT6 CCT8 CCT2 CCT3 Hsp60D Hsp60B CCT7

Heat shock protein 40/dnaj co-chaperones (HSP40) (42):
- mrj (mrj)
- Sec63 (Secretory 63)
- CG32641 (uncharacterized protein)
- CG11035 (uncharacterized protein)
- wus (wurst)
- CG43322 (uncharacterized protein)
- DnaJ-1 (DnaJ-like-1)
- CG7130 (uncharacterized protein)
- CG8476 (uncharacterized protein)
- DnaJ-60 (DnaJ-like-60)
- shv (shriveled)
- CG3061 (uncharacterized protein)
- CG5001 (uncharacterized protein)
- CG10375 (uncharacterized protein)
- CG30156 (uncharacterized protein)
- CG7387 (uncharacterized protein)
- Tpr2 (Tetratricopeptide repeat protein 2)
- CG6693 (uncharacterized protein)
- CG32727 (uncharacterized protein)
- CG5504 (uncharacterized protein)
- CG2887 (uncharacterized protein)
- P58IPK (P58IPK)
- l(3)80Fg (lethal (3) 80Fg)
- CG7556 (uncharacterized protein)
- jdp (jdp)
- Droj2 (DnaJ-like-2)
- CG17187 (uncharacterized protein)
- Hsc20 (Heat shock protein cognate 20)
- CG8531 (uncharacterized protein)
- Dph4 (Diphthamide biosynthesis 4)
- aux (auxilin)
- DnaJ-H (DnaJ homolog)
- CG12020 (uncharacterized protein)
- CG7872 (uncharacterized protein)
- CG2790 (uncharacterized protein)
- Csp (Cysteine string protein)
- CG7133 (uncharacterized protein)
- Rme-8 (Receptor mediated endocytosis 8)
- CG32640 (uncharacterized protein)
- CG14650 (uncharacterized protein)
- CG10565 (uncharacterized protein)
- CG7394 (uncharacterized protein)

Heat shock protein 100 chaperones (HSP100) (1):
ClpX

Atypical heat shock protein 70 chaperones (HSP70-A) (2):
- Hsp110 (Heat shock protein 110)
- Grp170 (Grp170 co-chaperone)
